Organism: Homo sapiens
Source: DIANA-TarBase v9

Targets supported by HITS-CLIP (705):
FBXO5, CSRNP1, TRAPPC11, CNOT1, CHRM3, MCM6, PCLO, ZCRB1, DMD, LMNA, FBXO8, DGKB, RAD17, CAPN2, FAM120A, SEC61A1, TBC1D4, RPN2, HACD3, RELCH, PCDHGA3, PCDHAC1, PEX1, RAB30, HDAC9,
MYLIP, KBTBD7, ZNF770, MAGEH1, RAN, FAM135A, TM9SF2, KIF5A, TAF5, MRPL30, SYNDIG1, RORB, METAP1, TNKS, CDK7, SAP30, LRRFIP2, MREG, ARHGAP32, ARHGAP11A-SCG5, PSMA6, EXOSC2, DNAAF9, RBBP7, TJP1,
PGGT1B, ZMYM3, ENSG00000273217, LEPROT, OARD1, PLCL1, NSMAF, FOXN3, STXBP1, RNF19A, RABGAP1L, ZC3H15, ERG28, MYCBP2, CEP170B, PKNOX1, ALG8, SLC38A9, HECTD4, PRKAG2, DYNC1I1, CLOCK, VWF, PHF10, ZNF281,
BTBD3, USP48, APEH, POLQ, USP38, LTBP1, LARGE2, PIK3R1, ESYT2, PPM1D, DMTF1, SLC7A2, MIER3, PPARD, DNAJC7, MTMR12, PA2G4, EXOSC6, UBR3, ELK4, LUC7L2, PHLPP2, RACGAP1, MYCBP, PHF20L1,
MIEF1, OXA1L, NRDC, TBL1XR1, FBRSL1, RDH14, MEX3B, GPBP1, POC1B-GALNT4, CDK5RAP2, ITGB4, TRA2A, MSH6, CHMP1A, KAT7, TRAPPC9, GMPPA, NUCKS1, DHX36, HJURP, KLHL5, AC079447.1, TBC1D20, MYO5A, PDE4B,
LRRC57, SLITRK3, SREK1, WIPI2, ODF2, FZR1, GIT1, PRKDC, VPS13C, PPP6C, SSB, DPY19L3, RC3H1, BAG6, NFX1, SLC4A7, SRPRA, ZFP91, VPS35, LAD1, DOCK3, WAC, CFL2, COG5, RPS6KB1,
MAPRE1, ATP2B4, NUP133, ZDHHC21, MDGA2, ARHGAP12, DPYD, TOP1, SENP2, PDIA3, HSPA4, KHDC4, FRMD6, PHACTR1, ARL5B, ZDBF2, SRGAP1, IPO9, TTI1, CACNG2, SNX2, TRIM33, MED13L, MICU3, ENSG00000289027,
WNK1, MARCKS, GALNT4, FBXO22, SPG21, EEA1, LCOR, SCAMP1, BIRC6, ENSG00000285942, XPOT, TIMP4, CHN1, RAPGEF6, ATIC, MASTL, IGF2R, BMPR2, CHD7, ENSG00000273155, LRP6, PRRC2C, LONP2, NOL4L, EIF4G3,
KIF1B, RANBP10, EDEM1, CKS2, WDR36, SLC25A13, MYRIP, COASY, PPIL4, ZNF207, BAZ2B, NT5C3B, RNF213, OXSR1, EXOC1, MNT, FNDC3A, AKAP6, TTF2, EDC4, STAT5B, SQLE, FSD1L, BSN, PURA,
EPB41L3, ZBTB33, MARCHF6, RPE, INTS3, MBNL1, SCAMP2, SEC62, CEP43, NFAT5, NFIB, SEZ6L2, NUP160, HOXA13, CEP135, OTUD7B, LSM14A, STAU1, ERCC6L2, TBL1X, ATP6V1A, LRP1B, DCTN3, RPS6KA5, CALU,
SNX30, OXR1, MED10, SCYL2, CYBRD1, POLE2, TPX2, HNRNPL, MXI1, XBP1, MCM3, UBAP2, KRIT1, PEG3, CSRNP3, IMMT, ARID2, ABRAXAS2, ATR, RICTOR, CPA4, CNN3, STRN, YWHAE, MKKS,
PRTG, ABCD3, GMFB, GNG12, ITCH, SMARCA2, TSR2, TIAM2, CAP2, NACC1, NEO1, GSK3B, VMP1, SYNE2, PHACTR4, DR1, SLC12A2, CLSTN3, ATP5F1B, MEST, OSBP, KMT5B, PDPK1, TAF9B, RABGAP1,
NUDCD2, SH3GLB1, NGDN, ADAMTS9, NEDD1, AMMECR1L, DDX3X, XRCC6, ENSG00000285542, RGCC, DUSP14, TMCC1, B4GALT5, FBXO11, SLK, COXFA4, TAMM41, SIPA1L2, CADPS2, ENSG00000288684, LOXL3, RPL7L1, OGT, KCTD9, SH3BP5,
EIF5, TUBB3, PPP1R7, PLXNC1, ATAD2B, CHSY1, CDH11, MORC3, NDUFA10, ATN1, APPBP2, ZFYVE9, PACSIN2, RAD21, SERPINH1, DYNC1LI2, CELF1, PLEC, KMT2A, CAD, CSDE1, KIF2A, MAT2A, RIT2, CISD2,
ZNF638, PHAF1, ZSWIM6, LMO7, NUAK2, PLEKHF2, ENSG00000289720, SH3GL3, KMT2D, PSMD13, PKP4, PHC3, USP9Y, RPS6KA3, TUBA1A, NOP58, TUBA1B, SACK1G, FMC1-LUC7L2, MICU2, SELENOM, STIM2, SP1, VPS13B, ABCF2-H2BK1,
ENSG00000198211, PDE3A, AXL, SEPTIN2, GFRA1, RAB23, TBC1D1, JAKMIP1, CEMIP, RAD54L, BCS1L, KIAA1217, G3BP2, PTPRO, NPRL3, POLR2J, TCERG1, USP42, RTN3, BRAF, USP31, SLC39A13, LNPK, SLMAP, B3GALNT1,
PDIA6, TBK1, FAR1, RELA, PLAA, VCPIP1, L2HGDH, PDHX, GPNMB, AATF, ANK3, ZBTB44, ACSL3, RYR2, SPTAN1, PPIG, SRBD1, CEP78, ARID4A, LARP1B, SLC30A1, SORCS2, C5orf15, PRP4K, LONRF1,
BRD1, SENP6, RIOK3, ENSG00000241489, RASEF, ENSG00000267318, CRYBG1, ACVR2B, SNX13, SPEN, ZNF106, NCOA2, SMAD3, NAMPT, SPHKAP, DENND5A, PABPN1, TP53INP1, TSPYL4, SEC31A, GLG1, BAZ1A, MANBA, MMGT1, PHF3,
DIMT1, NIFK, MAMDC2, REV1, AHDC1, PXDN, CREB3L4, BNIP2, SORT1, PPP1CB, TCF12, WWP1, SOX11, BLTP3B, ABCF2, LURAP1L, DNAJA2, NBAS, NEXMIF, PIP4K2B, HSPA8, BCL2L2-PABPN1, MINDY2, PEAK1, PPP2R5D,
KPNA1, SCP2, EXOC4, FNBP1L, VPS54, C2CD2, ENSG00000258790, UBR1, PKIA, CHTOP, MAPT, POGZ, EPB41, ANLN, MAN2B1, ARHGEF10L, KDM4A, RGP1, USP47, EIF3B, PREP, DOCK6, ETS1, PFKFB4, FBXO33,
RPS6, DMXL1, TMEM263, MATR3, TRIAP1, UBXN7, NPTN, FZD6, UBQLN2, TOP2A, LRRTM3, GALNT11, HOOK3, ENSG00000285953, RSRC2, EVI5, CCNB1, RO60, TENT5C, SMG1, NSL1, SOBP, MSL2, COL7A1, GNAI3,
MTUS1, MFN2, STARD13, WAPL, VPS36, ANGEL2, SELENOP, PPP2R2A, GAN, CREB3L2, FMR1, NBR1, THBS2, CPAMD8, GALNT1, MAPK8IP1, GTF2A1, ETF1, ZFHX3, ENSG00000284989, C14orf119, KLHL15, MGAT2, CAMTA1, EMSY,
DEDD, EMD, ZNF335, NDFIP2, FBXO21, TUBD1, POU2F1, MIA3, OSGEP, ARMCX3, GALNT10, ATG4A, NCOA7, ITSN2, USP12, UBN2, ZBTB34, FMNL2, NLGN2, ITGA6, SAR1B, ZNF654, PRR12, THRB, MLXIP,
CBLB, NUP93, AFTPH, PPP3CA, EPS8, LOC122539214, C2CD3, SNX16, SALL1, PDIK1L, RIF1, KLF9, HOMER1, CIB1, SCARB2, PDS5B, HIPK3, SUPT6H, SYT9, DOK4, ZMYND8, CUL4B, FARSB, GPD2, ATXN10,
TMED8, PPP2R5C, GCN1, ERBIN, ARF4, LIMA1, CRTC2, CEPT1, ASNS, ATP1B2, GSTCD, HDGFL3, OSBPL3, MSH2, IBTK, XPO1, CSNK1G3, MED13, INTS4, CAMSAP1, VAMP4, E2F8, CAPRIN1, IDS, NBEAL2,
EIF4EBP2, PEX5L, DZIP3, YWHAG, CCT4, ZNRF1, KMT2C, HTT, ASAP2, ZBTB41, ATG7, RAPGEF2, DDX41, USP7, TOPBP1, AKAP10, XPR1, CTNNAL1, DIP2B, CHD1, COLEC12, NIPBL, CHPT1, SPTBN1, DYNC1H1,
MGA, SCG5, SAR1A, ZNF609, RLF, CARMIL1, USP28, MTMR10, KIN, TYK2, GABPB2, GALNT17, RPS6KB2, CEP350, RPAP3, MRTFA, BARD1, GART, NSUN3, LATS2, MYH10, ARPC4, SRPK1, TCP11L2, PPP4R3B,
HADHA, TAB3, PLEKHH1, CREBBP, SETD1A, HIPK1, TMEM121B, CIP2A, NEDD4L, DDX21, GOLGA4, PKM, NUDT5, NAP1L1, RIGI, SOCS4, SRSF11, RNF41, ARHGAP11A, SPATA18, WDR75, TSG101, AGPAT5, MYSM1, STAT3,
WBP11, TAF3, NR3C1, EP400, CEP85L

Targets supported by HITS-CLIP, PAR-CLIP (32):
TRAPPC3, PHLDA1, TMEM127, UBE2Z, UBR4, IFRD2, ANKIB1, PEG10, HUWE1, FLNB, PRPF8, NOTCH2, SON, SRRM2, ARPP19, CCT3, CLTC, PI4KA, FOXJ3, H3-3B, DLG5, TIAL1, EEF2, PCNX1, PHB2,
ENO1, ANKRD17, AFF4, SIPA1L1, MTMR4, PATL1, AKAP12

Targets supported by PAR-CLIP (133):
- ACTN1 (actinin alpha 1)
- AGO2 (argonaute RISC catalytic component 2)
- AGPAT1 (1-acylglycerol-3-phosphate O-acyltransferase 1)
- AGRN (agrin)
- AKT3 (AKT serine/threonine kinase 3)
- ANO1 (anoctamin 1)
- ANPEP (alanyl aminopeptidase, membrane)
- ARHGAP29 (Rho GTPase activating protein 29)
- ATP1A1 (ATPase Na+/K+ transporting subunit alpha 1)
- ATP1B1 (ATPase Na+/K+ transporting subunit beta 1)
- ATP5F1A (ATP synthase F1 subunit alpha)
- B4GALT1 (beta-1,4-galactosyltransferase 1)
- BCL9 (BCL9 transcription coactivator)
- BRD4 (bromodomain containing 4)
- BRIX1 (biogenesis of ribosomes BRX1)
- C11orf58 (chromosome 11 open reading frame 58)
- C8orf33 (chromosome 8 open reading frame 33)
- CALR (calreticulin)
- CD164 (CD164 molecule)
- CD9 (CD9 molecule)
- CDCP1 (CUB domain containing protein 1)
- CELSR2 (cadherin EGF LAG seven-pass G-type receptor 2)
- CHD4 (chromodomain helicase DNA binding protein 4)
- CKAP2L (cytoskeleton associated protein 2L)
- CLTA (clathrin light chain A)
- CNBP (CCHC-type zinc finger nucleic acid binding protein)
- CPNE1 (copine 1)
- CRTAP (cartilage associated protein)
- CYP2S1 (cytochrome P450 family 2 subfamily S member 1)
- DAXX (death domain associated protein)
- DCAF7 (DDB1 and CUL4 associated factor 7)
- DCBLD2 (discoidin, CUB and LCCL domain containing 2)
- DDX39B (DExD-box helicase 39B)
- DESI2 (desumoylating isopeptidase 2)
- DNPEP (aspartyl aminopeptidase)
- EIF3G (eukaryotic translation initiation factor 3 subunit G)
- FLNA (filamin A)
- FN1 (fibronectin 1)
- FOXK1 (forkhead box K1)
- GARS1 (glycyl-tRNA synthetase 1)
- GNL3L (G protein nucleolar 3 like)
- GOLM2 (golgi membrane protein 2)
- GPATCH2L (G-patch domain containing 2 like)
- GPR37 (G protein-coupled receptor 37)
- GRK2 (G protein-coupled receptor kinase 2)
- HES1 (hes family bHLH transcription factor 1)
- HNRNPA1L3 (heterogeneous nuclear ribonucleoprotein A1 like 3)
- HNRNPH1 (heterogeneous nuclear ribonucleoprotein H1)
- ING2 (inhibitor of growth family member 2)
- ISOC2 (isochorismatase domain containing 2)
- ITGA3 (integrin subunit alpha 3)
- ITPR3 (inositol 1,4,5-trisphosphate receptor type 3)
- JAG1 (jagged canonical Notch ligand 1)
- JAK1 (Janus kinase 1)
- KAT6A (lysine acetyltransferase 6A)
- KIRREL1 (kirre like nephrin family adhesion molecule 1)
- KLF16 (KLF transcription factor 16)
- KLF3 (KLF transcription factor 3)
- L3MBTL3 (L3MBTL histone methyl-lysine binding protein 3)
- LAMP1 (lysosome associated membrane protein 1)
- LCN2 (lipocalin 2)
- LRP1 (LDL receptor related protein 1)
- LYPLA2 (lysophospholipase 2)
- MAML1 (mastermind like transcriptional coactivator 1)
- MAP2K7 (mitogen-activated protein kinase kinase 7)
- MAPRE3 (microtubule associated protein RP/EB family member 3)
- MBOAT7 (membrane bound acylglycerophosphatidylinositol O-acyltransferase MBOAT7)
- MGAT5B (alpha-1,6-mannosylglycoprotein 6-beta-N-acetylglucosaminyltransferase B)
- MIDN (midnolin)
- MTO1 (mitochondrial tRNA translation optimization 1)
- MYO1B (myosin IB)
- NFIX (nuclear factor I X)
- NOLC1 (nucleolar and coiled-body phosphoprotein 1)
- NSD1 (nuclear receptor binding SET domain protein 1)
- NUMA1 (nuclear mitotic apparatus protein 1)
- NUP210 (nucleoporin 210)
- NUP214 (nucleoporin 214)
- ODC1 (ornithine decarboxylase 1)
- PAICS (phosphoribosylaminoimidazole carboxylase and phosphoribosylaminoimidazolesuccinocarboxamide synthase)
- PEX26 (peroxisomal biogenesis factor 26)
- PFKM (phosphofructokinase, muscle)
- PHLDB2 (pleckstrin homology like domain family B member 2)
- PLAGL2 (PLAG1 like zinc finger 2)
- PLCG1 (phospholipase C gamma 1)
- PNPLA6 (patatin like domain 6, lysophospholipase)
- PPP3R1 (protein phosphatase 3 regulatory subunit B, alpha)
- PSMA4 (proteasome 20S subunit alpha 4)
- PTPRF (protein tyrosine phosphatase receptor type F)
- RARG (retinoic acid receptor gamma)
- RIC3 (RIC3 acetylcholine receptor chaperone)
- RIMOC1 (RAB7A interacting MON1-CCZ1 complex subunit 1)
- RNF14 (ring finger protein 14)
- RNF4 (ring finger protein 4)
- RPL11 (ribosomal protein L11)
- RPS11 (ribosomal protein S11)
- SACK1H (scaffolding CK1 anchoring protein H)
- SARS1 (seryl-tRNA synthetase 1)
- SAT1 (spermidine/spermine N1-acetyltransferase 1)
- SEC13 (SEC13 homolog, nuclear pore and COPII component)
- SELENOT (selenoprotein T)
- SEMA7A (semaphorin 7A (JohnMiltonHagen blood group))
- SERBP1 (SERPINE1 mRNA binding protein 1)
- SETD2 (SET domain containing 2, histone lysine methyltransferase)
- SLC23A2 (solute carrier family 23 member 2)
- SLC2A1 (solute carrier family 2 member 1)
- SLC38A1 (solute carrier family 38 member 1)
- SMPDL3B (sphingomyelin phosphodiesterase acid like 3B)
- SMURF1 (SMAD specific E3 ubiquitin protein ligase 1)
- SND1 (staphylococcal nuclease and tudor domain containing 1)
- SRSF2 (serine and arginine rich splicing factor 2)
- SRSF9 (serine and arginine rich splicing factor 9)
- SYTL5 (synaptotagmin like 5)
- TATDN2 (TatD DNase domain containing 2)
- TCOF1 (treacle ribosome biogenesis factor 1)
- TGFBR2 (transforming growth factor beta receptor 2)
- TGOLN2 (trans-golgi network protein 2)
- THBS1 (thrombospondin 1)
- TMEM185B (transmembrane protein 185B)
- TRIM28 (tripartite motif containing 28)
- TRMT1 (tRNA methyltransferase 1)
- TSKU (tsukushi, small leucine rich proteoglycan)
- TSR1 (TSR1 ribosome maturation factor)
- TUT4 (terminal uridylyl transferase 4)
- UBR5 (ubiquitin protein ligase E3 component n-recognin 5)
- URB1 (URB1 ribosome biogenesis factor)
- USP1 (ubiquitin specific peptidase 1)
- USP22 (ubiquitin specific peptidase 22)
- VCL (vinculin)
- VDR (vitamin D receptor)
- WBP2 (WW domain binding protein 2)
- YIF1A (Yip1 interacting factor homolog A, membrane trafficking protein)
- ZFYVE26 (zinc finger FYVE-type containing 26)
- ZNF121 (zinc finger protein 121)

Targets supported by qCLASH (1):
- RAD51C (RAD51 paralog C)

microRNA: hsa-miR-181b-3p
